# MP_ABNORMAL_SYNOVIAL_JOINT_MORPHOLOGY

Organism: Mus musculus
Source: MSigDB 2026.2.Mm, Mammalian Phenotype Ontology

any structural anomaly of any joint in which the articulating bones or cartilages are connected by an articular capsule which encloses a synovial membrane and a synovial cavity (e.g. temporomandibular joint, knee joint)

Members (126):
- 4933434E20Rik
- Acvr1 (activin A receptor, type 1)
- Ank (progressive ankylosis)
- Arid5b (AT-rich interaction domain 5B)
- Arsb (arylsulfatase B)
- Asah1 (N-acylsphingosine amidohydrolase 1)
- Ash1l (ASH1 like histone lysine methyltransferase)
- Atp11a (ATPase, class VI, type 11A)
- Bmal1 (basic helix-loop-helix ARNT like 1)
- Bmp7 (bone morphogenetic protein 7)
- Bmpr1b (bone morphogenetic protein receptor, type 1B)
- Bmpr2 (bone morphogenetic protein receptor type 2)
- Bpnt2 (3'(2'), 5'-bisphosphate nucleotidase 2)
- Brd2 (bromodomain containing 2)
- Ccn3 (cellular communication network factor 3)
- Chd7 (chromodomain helicase DNA binding protein 7)
- Chtop (chromatin target of PRMT1)
- Chuk (conserved helix-loop-helix ubiquitous kinase)
- Cir1
- Col11a1 (collagen, type XI, alpha 1)
- Col11a2 (collagen, type XI, alpha 2)
- Col1a1 (collagen, type I, alpha 1)
- Col1a2 (collagen, type I, alpha 2)
- Col2a1 (collagen, type II, alpha 1)
- Col4a2 (collagen, type IV, alpha 2)
- Col9a1 (collagen, type IX, alpha 1)
- Comp (cartilage oligomeric matrix protein)
- Cpap (centrosome assembly and centriole elongation protein)
- Csrnp1 (cysteine-serine-rich nuclear protein 1)
- Deaf1 (DEAF1, transcription factor)
- Dlx2 (distal-less homeobox 2)
- Dppa4 (developmental pluripotency associated 4)
- Edil3 (EGF-like repeats and discoidin I-like domains 3)
- Ednra (endothelin receptor type A)
- Emx2 (empty spiracles homeobox 2)
- En1 (engrailed 1)
- Enpp1 (ectonucleotide pyrophosphatase/phosphodiesterase 1)
- Errfi1 (ERBB receptor feedback inhibitor 1)
- Eya1 (EYA transcriptional coactivator and phosphatase 1)
- Fgf9 (fibroblast growth factor 9)
- Fgfr1 (fibroblast growth factor receptor 1)
- Fign (fidgetin)
- Fmod (fibromodulin)
- Foxc1 (forkhead box C1)
- Fst (follistatin)
- Fstl1 (follistatin-like 1)
- Gata3 (GATA binding protein 3)
- Gdf11 (growth differentiation factor 11)
- Gdf5 (growth differentiation factor 5)
- Gdf6 (growth differentiation factor 6)
- Gli2 (GLI-Kruppel family member GLI2)
- Gnai3 (G protein subunit alpha i3)
- Gpc3 (glypican 3)
- Gsc (goosecoid homeobox)
- Gusb (glucuronidase, beta)
- Hgd (homogentisate 1, 2-dioxygenase)
- Hoxa10 (homeobox A10)
- Hoxa2 (homeobox A2)
- Hoxa5 (homeobox A5)
- Hoxb8 (homeobox B8)
- Hoxb9 (homeobox B9)
- Hoxc10 (homeobox C10)
- Hoxc4 (homeobox C4)
- Hoxc8 (homeobox C8)
- Hoxc9 (homeobox C9)
- Hoxd3 (homeobox D3)
- Hoxd8 (homeobox D8)
- Ids (iduronate 2-sulfatase)
- Idua (iduronidase, alpha-L)
- Ift140 (intraflagellar transport 140)
- Il6st (interleukin 6 signal transducer)
- Impa1 (inositol (myo)-1(or 4)-monophosphatase 1)
- Intu (inturned planar cell polarity protein)
- Lfng (LFNG O-fucosylpeptide 3-beta-N-acetylglucosaminyltransferase)
- Lmo4 (LIM domain only 4)
- Map3k4 (mitogen-activated protein kinase kinase kinase 4)
- Mbtd1 (mbt domain containing 1)
- Mbtps2 (membrane-bound transcription factor peptidase, site 2)
- Mdfi (MyoD family inhibitor)
- Mdga2 (MAM domain containing glycosylphosphatidylinositol anchor 2)
- Mllt3 (myeloid/lymphoid or mixed-lineage leukemia; translocated to, 3)
- Mmp2 (matrix metallopeptidase 2)
- Myf5 (myogenic factor 5)
- Myf6 (myogenic factor 6)
- Nabp2 (nucleic acid binding protein 2)
- Nog (noggin)
- Osr2 (odd-skipped related 2)
- Pax1 (paired box 1)
- Pbx4 (pre B cell leukemia homeobox 4)
- Pcgf2 (polycomb group ring finger 2)
- Pcgf6 (polycomb group ring finger 6)
- Pds5a (PDS5 cohesin associated factor A)
- Phc2 (polyhomeotic 2)
- Phex (phosphate regulating endopeptidase homolog, X-linked)
- Pkhd1 (polycystic kidney and hepatic disease 1)
- Pou3f3 (POU domain, class 3, transcription factor 3)
- Prg4 (proteoglycan 4 (megakaryocyte stimulating factor, articular superficial zone protein))
- Prrx1 (paired related homeobox 1)
- Psen1 (presenilin 1)
- Ptch1 (patched 1)
- Rpl38 (ribosomal protein L38)
- Rps7 (ribosomal protein S7)
- Schip1 (schwannomin interacting protein 1)
- Scmh1 (Scm polycomb group homolog 1)
- Sema3a (sema domain, immunoglobulin domain (Ig), short basic domain, secreted, (semaphorin) 3A)
- Sgpl1 (sphingosine phosphate lyase 1)
- Sharpin (SHANK-associated RH domain interacting protein)
- Shox2 (SHOX homeobox 2)
- Six1 (sine oculis-related homeobox 1)
- Slc29a1 (solute carrier family 29 (nucleoside transporters), member 1)
- Smad3 (SMAD family member 3)
- Smarcad1 (SNF2 related chromatin remodeling ATPase with DExD box 1)
- Sox11 (SRY (sex determining region Y)-box 11)
- Ssbp3 (single-stranded DNA binding protein 3)
- Tapt1 (transmembrane anterior posterior transformation 1)
- Tcf15 (transcription factor 15)
- Tcf7l2 (transcription factor 7 like 2, T cell specific, HMG box)
- Tiparp (TCDD-inducible poly(ADP-ribose) polymerase)
- Tnf (tumor necrosis factor)
- Traf4 (TNF receptor associated factor 4)
- Tshz1 (teashirt zinc finger family member 1)
- Uncx (UNC homeobox)
- Vangl2 (VANGL planar cell polarity 2)
- Zeb1 (zinc finger E-box binding homeobox 1)
- Zfand5 (zinc finger, AN1-type domain 5)
- Zfp950 (zinc finger protein 950)

Exact source: MP:0030804
